Pathway: PINK1-PRKN Mediated Mitophagy
Species: Rattus norvegicus
Database: Reactome, Enrichment Map gene sets
Identifier: R-RNO-5205685.1
Note: members projected from human orthologs

Genes (22):
Prkn Pink1 Tbk1 Optn Vdac2 Mfn1 Tomm70 Map1lc3a Tomm40 Atg12 Atg5 Vdac3 Mterf3 Map1lc3b Mfn2 Tomm22 Tomm7 Vdac1 Sqstm1 Tomm20 Tomm5 Atg9a
